# DG(20:0/0:0/20:5n3)

Organism: Homo sapiens
Source: Harmonizome dataset HMDB Metabolites of Enzymes
Set type: metabolite
Association: protein-metabolite associations by manual literature curation
Measurement: association by literature curation

Genes (108):
AGK AKAP13 ARAF ARHGAP29 ARHGAP45 ARHGEF2 ARHGEF28 AWAT1 AWAT2 BRAF CDC42BPA CDC42BPB CDC42BPG CDIPT CDS1 CDS2 CEL CHPT1 CIT DAGLA DAGLB DEF8 DGAT1 DGAT2 DGAT2L6
DGKA DGKB DGKD DGKE DGKG DGKH DGKI DGKK DGKQ GAL3ST1 GMIP KSR1 KSR2 LIPC LIPE LIPF LIPG LPL MOGAT1 MOGAT2 MOGAT3 MYO9B PCYT1A PGS1 PITPNM1
PLCB1 PLCB2 PLCB3 PLCB4 PLCD1 PLCD3 PLCD4 PLCE1 PLCG1 PLCG2 PLCH1 PLCH2 PLCZ1 PLEKHM1 PLEKHM3 PLPP1 PLPP2 PLPP3 PNLIP PNLIPRP1 PNLIPRP2 PNLIPRP3 PNPLA2 PNPLA3 PNPLA4
PRKCA PRKCB PRKCD PRKCE PRKCG PRKCH PRKCI PRKCQ PRKCZ PRKD1 PRKD2 PRKD3 RAF1 RAPGEF2 RASGRP1 RASGRP2 RASGRP4 RASSF1 ROCK1 ROCK2 SGMS1 SGMS2 SLC27A1 STAC3 TNS2
TRPC3 TRPC6 TRPC7 UNC13A UNC13B UNC13C VAV2 VAV3

Link: http://www.hmdb.ca/metabolites/HMDB56084
